Organism: Homo sapiens
Source: Harmonizome dataset Reactome Pathways 2014
Set type: pathway

Genes (118):
ANAPC1, ANAPC10, ANAPC11, ANAPC2, ANAPC4, ANAPC5, ANAPC7, ATM, ATR, ATRIP, BUB1B, BUB3, CCNB1, CCNB2, CCNE1, CCNE2, CDC16, CDC20, CDC23, CDC25A, CDC25C, CDC26, CDC27, CDC45, CDC6,
CDC7, CDK1, CDK2, CDKN1A, CDKN1B, CHEK1, CHEK2, CLSPN, COP1, DBF4, HUS1, MAD1L1, MAD2L1, MCM10, MCM2, MCM3, MCM4, MCM5, MCM6, MCM7, MCM8, MDM2, ORC1, ORC2, ORC3,
ORC4, ORC5, ORC6, PKMYT1, PSMA1, PSMA2, PSMA3, PSMA4, PSMA5, PSMA6, PSMA7, PSMA8, PSMB1, PSMB10, PSMB11, PSMB2, PSMB3, PSMB4, PSMB5, PSMB6, PSMB7, PSMB8, PSMB9, PSMC1, PSMC2,
PSMC3, PSMC4, PSMC5, PSMC6, PSMD1, PSMD10, PSMD11, PSMD12, PSMD13, PSMD14, PSMD2, PSMD3, PSMD4, PSMD5, PSMD6, PSMD7, PSMD8, PSMD9, PSME1, PSME2, PSME3, PSME4, PSMF1, RAD1, RAD17,
RAD9A, RAD9B, RFC2, RFC3, RFC4, RFC5, RPA1, RPA2, RPA3, RPS27A, TP53, UBA52, UBB, UBC, UBE2C, UBE2D1, UBE2E1, WEE1

Gene list: Cell Cycle Checkpoints
Link: http://www.reactome.org/PathwayBrowser/#/R-HSA-69620
